Organism: Rattus norvegicus
Source: Rat Genome Database disease ontology annotations
Evidence codes: ISO sequence orthology

Genes annotated directly (6):
- Cdhr3 (cadherin-related family member 3): ISO PMID:39389125; ISO PMID:39915850 | susceptibility, ISO PMID:37750685
- Tlr2 (toll-like receptor 2): severity, ISO PMID:32712204
- Tlr4 (toll-like receptor 4): severity, ISO PMID:32712204
- Tlr7 (toll-like receptor 7): susceptibility, ISO PMID:28403045
- Tlr8 (toll-like receptor 8): severity, ISO PMID:32712204 | susceptibility, ISO PMID:28403045
- Tlr9 (toll-like receptor 9): ISO PMID:32712204

Disease: rhinovirus infections
These are viral diseases caused by a rhinovirus, a non-polio enterovirus of the Picornaviridae family. Rhinoviruses are the most frequent cause of the common cold and are a common viral trigger for asthma attacks.
Identifier: DOID:9009407
Parent terms: is a Enterovirus Infections
